PGBD4 (Homo sapiens): relations recorded in curated interaction databases

PGBD4 interacts with PLEC (IntAct/BioGRID) [PMID 30021884].